Organism: Caenorhabditis elegans
Source: GTRD 18.06 (part 3 of 3)
Method: at least one ChIP-seq meta-cluster of the factor in the promoter, -1000 to +100 bp from the transcription start site

Bound genes, continued:
pqn-41 pqn-42 pqn-51 pqn-53 pqn-59 pqn-70 pqn-71 pqn-72 pqn-80 pqn-87 praf-3 prcc-1 prdx-2 prel-3 pri-1 prk-2 prmn-1 prmt-1 pro-1 prp-19 prp-31 prp-40 prp-8 prp-9 prpf-4
prx-1 prx-11 prx-13 prx-19 pry-1 psd-1 psf-1 psme-4 ptc-1 ptl-1 ptp-2 ptp-3 ptp-4A2 ptr-13 ptr-2 ptr-24 ptr-6 ptrn-1 pud-3 puf-12 puf-9 pugs-9 pus-1 pvf-1 pxd-1
pyc-1 pycr-1 pyk-1 pyk-2 pyr-1 R01B10.2 R01B10.7 R01E6.19 R01H2.8 R01H5.2 R01H5.t1 R02D5.16 R02D5.17 R02D5.18 R02D5.22 R02E12.11 R02E12.9 R02E12.t1 R02E4.3 R02F2.1 R03E1.t1 R03E1.t2 R03E9.6 R03E9.7 R03E9.8
R03E9.9 R03G5.6 R03G8.4 R03H10.1 R04A9.3 R04A9.t1 R04B3.7 R04B5.5 R04D3.13 R04D3.14 R04D3.t2 R04D3.t3 R04D3.t4 R04D3.t5 R04E5.17 R04E5.8 R04E5.9 R04E5.t6 R04F11.11 R04F11.2 R04F11.5 R04F11.8 R04F11.t1 R05D7.2 R05D7.9
R05F9.14 R05F9.15 R05F9.9 R05G6.5 R05G6.9 R05H11.2 R05H11.4 R05H5.3 R06C1.10 R06C1.4 R06C1.8 R06F6.12 R07A4.5 R07B5.11 R07B7.20 R07E3.1 R07E3.4 R07E4.1 R07E4.3 R07E4.5 R07E5.16 R07E5.17 R07E5.7 R07G3.10 R07G3.16
R08C7.12 R08C7.16 R08C7.17 R08C7.19 R08D7.4 R08D7.8 R08E3.3 R08E3.6 R08F11.1 R09B5.11 R09E10.13 R102.7 R106.8 R107.5 R10A10.3 R10D12.13 R10E11.10 R10E4.1 R10E8.3 R10E8.6 R10E8.8 R10E9.3 R11.7 R11.t1 R11.t2
R11.t3 R11.t4 R119.5 R11B5.3 R11B5.t2 R11E3.1 R11F4.1 R11G1.7 R11H6.2 R11H6.5 R12B2.12 R12C12.13 R12C12.6 R12C12.7 R12C12.8 R12C12.9 R12E2.13 R12E2.18 R12G8.3 R13.6 R13A5.16 R13A5.7 R13G10.5 R13H4.13 R13H8.4
R148.3 R151.1 R151.11 R151.12 R151.14 R153.5 R160.11 R160.4 R166.10 R166.11 R186.3 R186.8 R31.2 R31.7 R53.11 R53.4 R53.9 R74.11 rab-1 rab-11.1 rab-14 rab-18 rab-3 rab-39 rab-5
rab-7 rab-8 rabi-1 rabn-5 rabr-1 rabx-5 rack-1 rad-23 rad-50 rad-51 rad-54.L rad-54.L2 rae-1 ragc-1 ran-1 ran-3 ran-4 ran-5 ras-1 ras-2 rbbp-5 rbc-1 rbc-2 rbd-1 rbf-1
rbg-1 rbg-2 rbg-3 rbm-25 rbm-26 rbm-28 rbm-3.1 rbm-3.2 rbm-39 rbm-5 rbm-7 rbmx-2 rbpl-1 rbr-2 rbx-2 rcat-1 rcor-1 rde-10 rde-12 rde-2 rde-4 rde-8 rec-1 reps-1 rer-1
ret-1 rfc-1 rfc-2 rfc-4 rfgp-1 rfl-1 rfp-1 rft-2 rfth-1 rga-1 rga-2 rga-4 rga-8 rgef-1 rgr-1 rgs-1 rgs-5 rgs-6 rgs-7 rheb-1 rhgf-3 rhy-1 rib-2 ribo-1 ric-19
ric-3 ric-7 ril-1 ril-2 rilp-1 rin-1 riok-1 rmd-2 rme-1 rme-4 rme-6 rme-8 rmh-2 rml-1 rncs-1 rnf-1 rnf-121 rnh-1.0 rnh-2 rnp-2 rnp-6 rnr-1 rnst-2 rocf-1 rog-1
rom-4 rom-5 romo-1 rpa-2 rpac-19 rpb-10 rpb-11 rpb-12 rpb-3 rpb-4 rpb-7 rpb-8 rpc-1 rpl-10a rpl-10L rpl-11.1 rpl-11.2 rpl-12 rpl-13 rpl-14 rpl-15 rpl-17 rpl-18 rpl-18A rpl-19
rpl-21 rpl-22 rpl-23 rpl-23A.2 rpl-24 rpl-26 rpl-27A rpl-28 rpl-29 rpl-3 rpl-30 rpl-31 rpl-32 rpl-34 rpl-35 rpl-35A rpl-36 rpl-36A rpl-37.1 rpl-37A rpl-38 rpl-39 rpl-4 rpl-41.1 rpl-41.2
rpl-5 rpl-6 rpl-7 rpl-7A rpl-8 rpl-9 rplp-0 rplp-2.1 rplp-2.2 rpn-1 rpn-11 rpn-12 rpn-13 rpn-2 rpn-3 rpn-5 rpn-6.1 rpn-6.2 rpn-9 rpoa-12 rpr-1 rps-10 rps-11 rps-12 rps-13
rps-14 rps-15 rps-15A rps-17 rps-18 rps-19 rps-2 rps-20 rps-21 rps-23 rps-24 rps-25 rps-26 rps-27 rps-27A rps-28 rps-29 rps-3 rps-3A rps-4 rps-5 rps-6 rps-7 rps-8 rps-9
rpsa-1 rpt-1 rpt-2 rpt-3 rpt-4 rpt-6 rpy-1 rrf-2 rrn-3.1 rsa-2 rsd-3 rsf-1 rskd-1 rskn-2 rsks-1 rsl-24D1 rsp-1 rsp-2 rsp-3 rsp-5 rsp-6 rsp-7 rsp-8 rsr-1 rsr-2
rsu-1 rte-1 rte-2 rte-5 rtfo-1 rtw-5 rtw-6 rund-1 ruvb-1 ruvb-2 sac-2 saeg-2 sahd-1 sam-4 sams-1 sams-3 san-1 sap-140 saps-1 sar-1 sars-2 sas-4 sas-5 sas-6 sav-1
sax-1 sax-2 sax-7 sbt-1 scav-1 scav-2 scav-3 scav-5 scc-1 scc-2 scd-1 scl-2 sco-1 scpl-1 scpl-3 scpr-1 scyl-1 sdc-1 sdc-2 sde-2 sdha-1 sdhb-1 sdhd-1 sdn-1 sdpn-1
sdz-1 sdz-35 sec-12 sec-15 sec-16A.1 sec-16A.2 sec-22 sec-23 sec-24.1 sec-3 sec-5 sec-61.A sec-61.B sec-61.G sec-62 seip-1 sek-3 sel-10 sel-2 sel-5 sel-9 selt-1.1 sem-5 semo-1 sep-1
serp-1.1 serp-1.2 set-1 set-16 set-2 set-21 set-26 set-30 set-4 set-6 sft-4 sftb-1 sftb-2 sftb-6 sftd-3 sfxn-1.2 sfxn-1.5 sfxn-5 sgca-1 sgcb-1 sgk-1 sgt-1 shc-1 shk-1 simr-1
sin-3 sip-1 sir-2.1 sir-2.2 ska-1 ska-3 skih-2 skn-1 skpt-1 skr-1 skr-11 skr-16 skr-19 skr-3 slc-17.1 slc-17.6 slc-17.9 slc-25A21 slc-25A32 slc-25A37 slc-25A42 slc-30A9 slc-36.1 slc-36.3 slcf-2
slcr-46.3 sld-2 slfl-5 sli-1 slmp-1 slr-2 slrp-1 sls-2.1 sls-2.12 sls-2.13 sls-2.16 sls-2.17 sls-2.18 sls-2.2 sls-2.4 sls-2.5 sls-2.6 sls-2.7 sls-2.8 sls-2.9 sluh-7 sly-1 sma-10 sma-2 sma-9
smap-1 smc-3 smc-4 smc-5 smc-6 smcl-1 smd-1 smg-1 smg-8 smgl-2 smk-1 smn-1 smo-1 smp-2 smr-1 smrd-1 sms-1 sms-2 smu-1 smu-2 smy-2 smy-3 smy-4 sna-3 snap-1
snb-1 snf-10 snf-11 snf-12 snf-6 snfc-5 sng-1 snpc-3.4 snpc-4 snr-1 snr-2 snr-3 snr-4 snr-6 snrp-3 snrp-40.1 snrp-40.2 snt-2 snt-3 snt-4 snu-13 snu-23 snu-66 snx-1 snx-13
snx-17 snx-3 snx-6 soc-3 sod-1 sod-2 sod-4 somi-1 sop-2 sop-3 sor-3 sorf-1 spas-1 spat-2 spat-3 spc-1 spcs-2 spd-1 spd-2 spd-5 spe-39 spe-46 spe-48 spe-54 spe-9
spg-20 spg-7 spgt-1 sph-1 sphk-1 sphr-1 spi-1 spig-12 spig-15 spig-18 spin-4 spk-1 spl-2 spn-4 spo-11 spop-1 spot-1 spp-1 spp-14 spp-18 spp-22 spp-26 spp-3 spp-5 spp-8
spr-1 spr-2 spsb-1 spt-16 sptf-3 sptl-3 sqd-1 sql-1 sqrd-1 sqt-2 sqt-3 sqv-1 sqv-3 sqv-6 sqv-8 srbc-79 srd-44 srdf-2.2 srdh-1 sre-23 sre-48 srh-16 srh-17 srh-2 srh-267
srh-76 srh-83 srh-89 sri-38 sri-39 sri-5 srlf-36 srlf-7 srp-6 srp-7 srpa-68 srpa-72 srpr-1.1 srpr-1.2 srpr-2.2 srr-10 srt-63 srv-1 srv-7 srw-145 srw-47 srx-135 srx-21 srx-89 srz-57
srz-97 ssb-1 ssl-1 ssup-72 sta-1 sta-2 stau-1 stc-1 sti-1 stip-1 stn-1 sto-4 str-101 str-176 str-238 str-259 str-60 str-7 strl-1 strm-1 strt-7 suca-1 sucl-1 suco-1 suds-3
sue-1 sulp-7 suox-1 sup-17 sup-21 sup-24 sup-26 sup-28 sup-33 sup-35 sup-36 sup-37 sup-39 sup-46 sup-5 sup-6 sup-7 supr-1 sur-2 sut-2 sut-6 svct-1 svh-5 swp-1 sws-1
swsn-1 swsn-3 swsn-4 swsn-6 swsn-7 swt-4 syd-2 syf-1 syf-2 syf-3 sym-3 sym-4 symk-1 syp-2 syp-3 sys-1 syx-2 syx-5 szy-20 T01B4.4 T01B4.6 T01B4.7 T01B4.8 T01B4.t1 T01B4.t2
T01B4.t3 T01B4.t4 T01B6.8 T01B7.5 T01C1.9 T01C1.t1 T01C3.2 T01C8.2 T01G1.2 T01G1.7 T01G1.t2 T01H3.3 T01H3.6 T01H3.7 T01H3.8 T01H3.9 T02C12.6 T02E1.2 T02E1.9 T02G6.12 T02G6.t1 T03A1.5 T03F1.12 T03F7.10 T03F7.14
T03F7.15 T03F7.8 T03G6.t1 T04A6.1 T04A8.17 T04A8.8 T04C10.7 T04C10.8 T04C12.11 T04C12.18 T04C12.19 T04C12.20 T04C12.24 T04C12.27 T04C12.29 T04C12.31 T04C12.32 T04C12.7 T04C12.8 T04C4.3 T04C9.2 T04D3.5 T04D3.t2 T04D3.t4 T04F3.1
T04F8.15 T04F8.2 T04F8.7 T04F8.t1 T05A10.8 T05A12.3 T05A12.4 T05A12.7 T05A6.10 T05A6.11 T05A6.13 T05A6.14 T05A6.19 T05A8.9 T05B11.10 T05C7.3 T05E11.10 T05E7.1 T05H10.1 T05H4.16 T06C12.12 T06C12.16 T06D8.11 T06D8.12 T06D8.17
T06D8.9 T06E4.16 T06E4.17 T06E8.2 T06E8.4 T06G6.13 T06G6.15 T06H11.17 T06H11.18 T06H11.20 T06H11.t1 T06H11.t2 T07A9.12 T07A9.15 T07D1.11 T07E3.4 T07F10.3 T07F10.9 T07F12.8 T07F8.4 T07H6.t1 T07H6.t2 T08A9.15 T08A9.16 T08A9.t1
T08B2.13 T08B2.t1 T08B6.64 T08G5.11 T08G5.18 T08G5.3 T09A12.6 T09A5.16 T09A5.17 T09A5.20 T09A5.21 T09B4.21 T09B4.3 T09B4.5 T09B4.8 T09B4.t1 T09B4.t2 T09B9.4 T09E11.11 T09F3.2 T09F3.4 T09F3.6 T10B10.14 T10B10.t1 T10B10.t2
T10B11.6 T10B5.12 T10B5.13 T10B5.3 T10B5.4 T10B9.11 T10B9.12 T10C6.15 T10E10.11 T10E9.2 T10E9.8 T10F2.2 T10H9.8 T11F1.10 T11G6.2 T11G6.4 T11G6.5 T12A7.12 T12A7.6 T12B5.9 T12D8.5 T13C5.6 T13H2.6 T13H2.7 T13H2.8
T13H2.9 T13H5.1 T14B4.15 T14B4.3 T14B4.t1 T14F9.13 T14F9.16 T14F9.19 T14F9.2 T14F9.t1 T14G11.1 T14G8.3 T14G8.5 T15B12.t1 T15B7.15 T16G1.18 T16G1.4 T16G1.6 T16G1.7 T16G1.9 T18D3.1 T18D3.14 T18D3.6 T18D3.9 T18D3.t1
T19A5.10 T19A5.13 T19A5.8 T19A6.1 T19B4.8 T19C3.11 T19C3.4 T19C4.11 T19C4.16 T19C4.22 T19C4.24 T19C4.5 T19D2.6 T19D7.6 T19E7.22 T19E7.25 T19E7.26 T19E7.29 T19F4.5 T19H12.2 T19H5.4 T20B12.12 T20B12.3 T20B3.1 T20D4.13
T20F10.2 T20F7.1 T20G5.16 T21B10.3 T21B4.18 T21B4.20 T21B4.t1 T21D12.7 T21E3.2 T21H3.1 T21H8.8 T22A3.11 T22A3.t1 T22B2.9 T22B7.14 T22B7.16 T22B7.3 T22B7.7 T22C1.1 T22C1.11 T22C1.12 T22C1.17 T22C1.5 T22C8.6 T22F3.10
T22F3.2 T22G5.3 T23B12.5 T23B12.6 T23E1.7 T23F1.8 T23F1.9 T23F1.t1 T23F1.t2 T23F11.10 T23F11.7 T23F2.10 T23F6.2 T23F6.3 T23G11.7 T23H2.3 T23H4.t1 T24A11.10 T24A11.11 T24A11.6 T24A11.7 T24A11.8 T24A11.9 T24B8.12 T24B8.17
T24B8.22 T24B8.23 T24B8.7 T24C2.5 T24C4.2 T24D3.3 T24D3.4 T24E12.13 T24F1.8 T24G10.2 T24H10.1 T24H10.11 T24H10.4 T24H7.6 T25B2.2 T25C12.10 T25C12.9 T25E4.3 T25E4.t1 T25G12.15 T25G3.3 T26A8.4 T26A8.6 T26C11.10 T26C11.4
T26C11.9 T26C11.t1 T26C12.1 T26C5.3 T26E3.13 T26E3.4 T26G10.1 T27A1.1 T27A3.12 T27A3.9 T27A8.8 T27D1.4 T27D12.10 T27D12.8 T27E4.1 T27E4.12 T27E4.14 T27E4.22 T27E9.2 T27F2.5 T27F6.8 T28A11.22 T28A11.6 T28B11.1 T28B11.12
T28B11.13 T28B11.14 T28B11.15 T28B11.16 T28B11.17 T28B11.18 T28B11.19 T28B11.2 T28B11.21 T28B11.22 T28B11.23 T28B11.25 T28B11.6 T28B11.8 T28B11.9 T28B4.14 T28B4.t1 T28B8.1 T28B8.11 T28C12.10 T28C12.8 T28C6.3 T28C6.8 T28D6.10 T28D6.13
T28D6.15 T28D6.5 T28D9.1 T28D9.11 T28D9.13 T28F2.1 T28F2.2 T28F2.t1 T28F4.1 T28F4.4 T28H10.2 taap-1 taf-10 taf-11.1 taf-11.2 taf-11.3 taf-12 taf-3 taf-4 taf-6.2 tag-10 tag-120 tag-123 tag-124 tag-196
tag-243 tag-266 tag-267 tag-280 tag-281 tag-294 tag-30 tag-321 tag-322 tag-325 tag-340 tag-342 tag-353 tag-52 tag-65 tag-77 tag-96 tald-1 tank-1 tap-1 tars-1 tasp-1 tat-4 tatn-1 tax-6
tba-2 tbb-1 tbb-2 tbc-1 tbc-11 tbc-14 tbc-18 tbc-6 tbcd-1 tbck-1 tbg-1 tbx-2 tcer-1 tctn-1 tdo-2 tdpt-1 teg-1 tent-5 tep-1 tex-2 tfg-1 tftc-1 thoc-3 thoc-5 thoc-7
thum-1 tiar-1 tiar-2 tif-1A tig-2 tim-1 timm-17B.1 timm-23 tin-13 tin-9.1 tin-9.2 tipn-1 tir-1 tlp-1 tmbi-4 tmd-2 tmed-1 tmed-10 tmem-107 tmem-184 tmyb-1 toca-1 tofu-1 tol-1 tom-1
tomm-20 top-2 tos-1 tpa-1 tpan-1 tpp-2 tra-4 tram-1 trap-1 trap-2 trap-3 trap-4 tre-1 tre-5 tres-1 trhr-1 trm-1 trm-2A trm-61A trpp-10 trpp-9 trr-1 trxr-1 try-3 try-5
tsct-1 tsn-1 tsp-12 tsp-13 tsp-21 tsr-2 ttb-1 ttc-36 ttc-37 ttc-4 ttc-5 ttc-7 ttll-4 ttr-23 ttr-32 ttr-36 ttr-37 ttr-41 ttr-45 ttr-48 ttr-59 ttr-8 tts-1 tts-2 ttx-7
tub-2 tufm-1 tufm-2 twf-2 twk-10 twk-13 twk-2 twk-21 twk-24 twk-25 twk-32 twk-5 txbp-3 txdc-9 txt-14 txt-4 tyr-1 tyr-3 uaf-2 uba-1 uba-2 uba-5 ubc-12 ubc-18 ubc-20
ubc-21 ubc-22 ubc-25 ubc-3 ubc-6 ubc-7 ubc-9 ubh-4 ubl-5 ubq-1 ubq-2 ubql-1 ubr-4 ubr-5 ubxn-1 ubxn-2 ubxn-3 ubxn-6 ucr-1 ucr-2.1 ucr-2.2 uda-1 uev-1 ufbp-1 ufc-1
ufd-2 ufd-3 uggt-1 uggt-2 ugt-11 ugt-12 ugt-17 ugt-18 ugt-19 ugt-20 ugt-39 ugt-4 ugt-40 ugt-41 ugt-46 ugt-49 ugt-5 ugt-50 ugt-51 ugt-54 ugt-62 ugt-63 ugt-64 ugt-9 ugtp-1
umps-1 unc-1 unc-108 unc-11 unc-112 unc-115 unc-116 unc-14 unc-16 unc-18 unc-23 unc-32 unc-33 unc-36 unc-37 unc-40 unc-43 unc-45 unc-50 unc-51 unc-59 unc-60 unc-69 unc-73 unc-76
unc-80 unc-83 unc-84 unc-85 unc-89 unc-94 uncp-18 ung-1 unk-1 upb-1 upp-1 uri-1 urm-1 use-1 usp-14 usp-3 usp-33 usp-39 usp-4 usp-48 usp28 utp-20 utx-1 uvs-1 vab-1
vab-10 vab-19 vang-1 vars-1 vbh-1 VC5.2 vdac-1 vem-1 VF15C11L.1 vgln-1 vglu-2 vha-1 vha-12 vha-13 vha-14 vha-15 vha-16 vha-17 vha-19 vha-8 vha-9 vig-1 viln-1 vnut-1 vpr-1
vps-13D vps-15 vps-2 vps-20 vps-24 vps-25 vps-26 vps-28 vps-32.1 vps-33.1 vps-35 vps-36 vps-37 vps-4 vps-45 vps-50 vps-51 vps-52 vps-60 vps-72 vrp-1 vtip-1 vwa-8 W01A11.7 W01A8.2
W01C8.13 W01C8.5 W01C9.6 W01D2.3 W01D2.7 W01D2.8 W01D2.9 W01F3.2 W01G7.4 W02B3.3 W02B8.11 W02B8.12 W02D7.11 W02D7.8 W02F12.2 W02F12.4 W02G9.7 W02G9.t2 W02H3.1 W02H3.t1 W02H5.11 W02H5.17 W02H5.2 W03A5.2 W03B1.9
W03C9.11 W03C9.5 W03C9.9 W03C9.t1 W03D8.2 W03D8.8 W03F8.4 W03F9.1 W03F9.2 W03G11.t1 W03H9.2 W04A4.7 W04B5.3 W04B5.5 W04C9.2 W04C9.4 W04C9.6 W04C9.8 W04D12.2 W04D2.10 W04D2.11 W04D2.12 W04D2.13 W04D2.14 W04D2.4
W04D2.7 W04G3.13 W04H10.1 W04H10.6 W05B2.8 W05H12.4 W05H7.1 W05H9.4 W06A7.12 W06A7.8 W06B11.7 W06B11.8 W06B3.3 W06B3.4 W06B3.5 W06D4.3 W06F12.5 W06F12.8 W06G6.17 W06G6.18 W06G6.19 W06G6.20 W06G6.t1 W06G6.t2 W06G6.t3
W06H8.12 W06H8.15 W06H8.16 W06H8.17 W06H8.5 W06H8.6 W07B8.4 W07E11.1 W07E11.7 W07G4.11 W08A12.2 W08E12.7 W08E3.4 W08F4.18 W08G11.6 W09B6.4 W09C2.10 W09C5.1 W09D6.5 W09D6.t1 W09D6.t2 W09G10.t1 W09G10.t2 W09G10.t3 W09G12.7
W09H1.7 W10C8.12 W10C8.13 W10C8.16 W10C8.9 W10G11.1 W10G11.t1 W10G11.t2 wac-1.1 wah-1 wapl-1 WBGene00007069 WBGene00014038 WBGene00016041 WBGene00017915 WBGene00019443 WBGene00021803 WBGene00022116 WBGene00195249 wbp-4 wdr-23 wdr-46 wdr-48 wdr-5.1 wdr-5.2
wdr-5.3 wdr-60 wdr-62 wee-1.3 wht-3 wht-7 wip-1 wrb-1 wrm-1 wrt-3 wshc-2 wts-1 wve-1 wwp-1 xbp-1 xbx-6 xbx-9 xdh-1 xnd-1 xnp-1 xpa-1 xpb-1 xpo-1 xpo-3 xrep-4
xtr-1 Y102A11A.15 Y104H12A.t1 Y104H12D.2 Y105C5A.1268 Y105C5A.1272 Y105C5A.24 Y105C5B.1415 Y105C5B.19 Y105C5B.5 Y105C5B.9 Y105C5B.t1 Y105C5B.t2 Y105C5B.t3 Y105C5B.t4 Y105E8A.1 Y105E8A.13 Y105E8A.20 Y105E8B.14 Y105E8B.7 Y106G6A.9 Y106G6E.7 Y106G6H.1 Y106G6H.16 Y110A7A.23
Y111B2A.12 Y111B2A.25 Y111B2A.32 Y111B2A.33 Y111B2A.34 Y111B2A.35 Y111B2A.36 Y113G7A.13 Y116A8C.29 Y116A8C.30 Y116A8C.50 Y116A8C.9 Y116F11B.6 Y119C1A.1 Y119C1B.10 Y119D3B.12 Y15E3A.11 Y15E3A.13 Y15E3A.15 Y15E3A.8 Y17D7B.10 Y17D7B.7 Y17D7C.3 Y17G7A.4 Y17G7B.12
Y17G7B.18 Y17G7B.25 Y17G7B.8 Y17G9B.2 Y17G9B.5 Y18D10A.3 Y18D10A.4 Y22D7AL.10 Y22D7AR.6 Y23H5B.10 Y23H5B.7 Y24D9A.10 Y24D9A.6 Y24D9A.7 Y24D9A.9 Y24F12A.1 Y25C1A.8 Y25C1A.t1 Y25C1A.t2 Y32B12B.2 Y32F6A.5 Y32G9A.13 Y32G9A.15 Y32G9A.2 Y32G9B.1
Y32H12A.8 Y34B4A.13 Y34B4A.15 Y34B4A.2 Y34B4A.7 Y34D9A.3 Y34D9A.8 Y37A1B.330 Y37A1B.331 Y37A1B.332 Y37A1B.333 Y37A1B.334 Y37A1B.335 Y37A1B.336 Y37A1B.337 Y37A1B.t1 Y37B11A.3 Y37B11A.5 Y37D8A.2 Y37D8A.4 Y37E11AL.3 Y37E11AM.2 Y37E11C.3 Y37E3.20 Y37E3.21
Y37E3.22 Y37E3.27 Y37E3.29 Y37F4.11 Y37F4.15 Y37F4.6 Y37F4.7 Y37H2A.16 Y38A10A.10 Y38A10A.8 Y38C1AA.1 Y38C1AA.16 Y38C1BA.1 Y38E10A.30 Y38E10A.33 Y38F2AL.12 Y38F2AL.8 Y38F2AR.12 Y38F2AR.14 Y38F2AR.16 Y38H6C.9 Y39A1A.21 Y39A1A.22 Y39A1A.28 Y39A1A.29
Y39A1A.t1 Y39A3CL.7 Y39B6A.3 Y39B6A.37 Y39B6A.43 Y39B6A.5 Y39B6A.t7 Y39B6A.t8 Y39B6A.t9 Y39E4B.10 Y39E4B.6 Y39G10AR.11 Y39G10AR.24 Y39G10AR.9 Y39G8B.1 Y39G8B.12 Y39G8B.2 Y39G8B.9 Y40C5A.16 Y40C5A.17 Y40H7A.308 Y40H7A.309 Y40H7A.310 Y40H7A.t2 Y41C4A.11
Y41C4A.12 Y41C4A.17 Y41C4A.23 Y41C4A.24 Y41C4A.25 Y41C4A.32 Y41C4A.9 Y41D4A.4 Y41D4A.6 Y41D4A.7 Y41D4B.17 Y41D4B.25 Y41D4B.34 Y41D4B.35 Y41D4B.4 Y41E3.1 Y41E3.459 Y41E3.7 Y41E3.8 Y41G9A.10 Y41G9A.13 Y41G9A.5 Y42A5A.1 Y42A5A.11 Y42H9AR.1
Y42H9AR.4 Y43C5A.3 Y43D4A.5 Y43D4A.t1 Y43D4A.t2 Y43E12A.6 Y43F4A.5 Y43F4A.t1 Y43F4B.10 Y43F8B.12 Y43F8B.2 Y43F8B.23 Y43F8C.22 Y43F8C.3 Y43F8C.t6 Y44A6C.1 Y44A6C.3 Y44A6C.4 Y44A6D.5 Y44E3A.1 Y45F10D.7 Y45G12B.2 Y46E12BL.2 Y46E12BL.9 Y46G5A.15
Y46G5A.22 Y46G5A.36 Y46G5A.40 Y46H3A.5 Y47D3A.1 Y47D3A.14 Y47D3A.32 Y47D3A.35 Y47D3B.15 Y47D3B.16 Y47D3B.18 Y47D3B.20 Y47D3B.23 Y47D3B.24 Y47D7A.17 Y47G6A.14 Y47G6A.22 Y47G6A.5 Y47G7B.2 Y47H9C.14 Y47H9C.8 Y48A6B.3 Y48A6C.4 Y48B6A.18 Y48B6A.21
Y48B6A.23 Y48G1C.12 Y48G8AL.13 Y48G8AL.17 Y48G8AL.18 Y48G8AL.19 Y49A10A.2 Y49A3A.4 Y49E10.16 Y49E10.21 Y49E10.32 Y49E10.34 Y49E10.36 Y49E10.t1 Y49F6B.8 Y4C6B.3 Y4C6B.t1 Y4C6B.t2 Y50D4A.1 Y50D4A.4 Y50D4A.5 Y50D4C.10 Y50D4C.5 Y50D4C.9 Y50D7A.8
Y51A2A.6 Y51A2D.13 Y51A2D.28 Y51H4A.939 Y51H4A.t3 Y51H4A.t4 Y51H7BR.9 Y51H7BR.t1 Y51H7C.3 Y51H7C.7 Y52B11A.10 Y52B11A.19 Y53C10A.17 Y53C10A.18 Y53C12A.12 Y53C12A.3 Y53C12A.t1 Y53C12B.1 Y53C12B.7 Y53F4B.11 Y53F4B.23 Y53F4B.39 Y53F4B.45 Y53F4B.47 Y53F4B.48
Y53F4B.54 Y53F4B.9 Y53G8AM.8 Y53H1B.2 Y54E10A.26 Y54E10A.27 Y54E10A.29 Y54E10BR.2 Y54E5A.5 Y54F10BM.13 Y54G11A.17 Y54G11A.2 Y54G11A.7 Y54G2A.11 Y54G2A.26 Y54G2A.28 Y54G2A.40 Y54G2A.44 Y54G2A.45 Y54G2A.52 Y54G2A.58 Y54G2A.62 Y54G2A.66 Y54G2A.67 Y54G2A.70
Y54G2A.73 Y54G2A.t2 Y54G2A.t3 Y54G2A.t4 Y54G2A.t5 Y55B1AR.2 Y55B1BL.1 Y55F3AM.9 Y55F3AR.2 Y55F3BR.1 Y55F3BR.11 Y55F3BR.15 Y55F3BR.16 Y55F3BR.17 Y55F3BR.18 Y55F3BR.19 Y55F3BR.6 Y55F3BR.9 Y55F3BR.t1 Y56A3A.31 Y56A3A.33 Y56A3A.37 Y56A3A.38 Y57A10A.38 Y57E12AL.1
Y57E12AL.6 Y57G11B.4 Y57G11B.t1 Y57G11C.1135 Y57G11C.1136 Y57G11C.1146 Y57G11C.22 Y57G11C.3 Y57G11C.5 Y58A7A.1 Y58A7A.3 Y58A7A.5 Y59A8B.12 Y59A8B.24 Y59A8B.37 Y59C2A.2 Y59C2A.3 Y59E1B.5 Y59E1B.t2 Y59E9AL.36 Y59H11AR.4 Y5F2A.3 Y60A3A.21 Y61A9LA.10 Y61A9LA.3
Y62E10A.13 Y62E10A.20 Y62F5A.12 Y62F5A.14 Y62F5A.15 Y62F5A.16 Y64G10A.355 Y65A5A.1 Y65A5A.25 Y65A5A.26 Y65A5A.t1 Y65A5A.t2 Y65A5A.t3 Y65A5A.t4 Y65B4A.8 Y65B4BR.10 Y66A7AL.4 Y66A7AL.7 Y66A7AL.8 Y66A7AL.9 Y66D12A.24 Y66D12A.28 Y66D12A.t1 Y66H1A.5 Y67A10A.14
Y67D2.2 Y67D8A.6 Y67D8A.7 Y67D8C.15 Y67H2A.10 Y67H2A.2 Y69A2AR.18 Y69A2AR.38 Y69A2AR.39 Y69A2AR.41 Y69A2AR.t2 Y69E1A.15 Y69E1A.9 Y70C5A.5 Y70C5A.t1 Y71A12B.18 Y71A12B.30 Y71A12B.31 Y71D11A.7 Y71F9AL.19 Y71F9AL.21 Y71F9AL.7 Y71F9AL.9 Y71F9AM.7 Y71F9AR.9
Y71F9B.1 Y71F9B.13 Y71F9B.9 Y71G12A.4 Y71G12B.13 Y71G12B.30 Y71G12B.31 Y71G12B.35 Y71G12B.37 Y71G12B.44 Y71H10A.4 Y71H2AM.20 Y71H2AM.3 Y71H2AM.6 Y71H2B.8 Y71H9A.9 Y73B6BL.273 Y73B6BL.282 Y73B6BL.283 Y73B6BL.284 Y73B6BL.29 Y73B6BL.31 Y73B6BL.t1 Y73C8B.1 Y73C8B.5
Y73E7A.1 Y73F8A.1160 Y73F8A.1165 Y73F8A.5 Y73F8A.t1 Y75B12B.11 Y75B12B.12 Y75B12B.16 Y75B7AL.8 Y75B8A.18 Y75B8A.19 Y75B8A.23 Y75B8A.28 Y75B8A.31 Y75B8A.41 Y75B8A.49 Y76A2B.8 Y76B12C.6 Y77E11A.18 Y77E11A.7 Y79H2A.13 Y7A5A.6 Y7A9D.62 Y7A9D.63 Y7A9D.65
Y7A9D.66 Y7A9D.t2 Y7A9D.t3 Y80D3A.15 Y81G3A.1 Y82E9BL.12 Y82E9BR.27 Y82E9BR.3 Y82E9BR.30 Y82E9BR.6 Y82E9BR.t1 Y87G2A.1 Y87G2A.18 Y87G2A.2 Y87G2A.22 Y87G2A.25 Y92H12A.8 Y92H12A.t1 Y92H12BM.1 Y92H12BR.2 Y92H12BR.3 Y94H6A.3 Y94H6A.5 Y95B8A.13 Y95B8A.t1
Y97E10AL.4 Y97E10AR.1 Y97E10AR.6 Y97E10C.1 Y97E10C.t1 Y9C9A.111 yju-2 ymel-1 zak-1 ZC13.1 ZC13.11 ZC190.11 ZC190.13 ZC190.14 ZC204.14 ZC21.10 ZC239.6 ZC262.2 ZC328.3 ZC328.5 ZC373.5 ZC412.10 ZC412.12 ZC412.5 ZC412.t1
ZC443.3 ZC443.4 ZC443.8 ZC449.10 ZC449.t1 ZC455.t1 ZC47.8 ZC477.3 ZC506.1 ZC513.15 ZC513.7 ZC518.6 ZC581.7 ZC8.6 zeel-1 zen-4 zer-1 zfp-1 zfp-2 zfp-3 zfr-1 zhit-1 zhit-3 zif-1 zig-5
zig-7 zip-1 zip-10 zip-12 zip-2 zip-3 zip-4 zip-9 zipt-11 zipt-9 ZK1010.10 ZK1010.8 ZK1067.10 ZK1067.t1 ZK1073.2 ZK1098.2 ZK1127.5 ZK1127.6 ZK1240.2 ZK1240.6 ZK1251.14 ZK1251.3 ZK1290.14 ZK1290.22 ZK1290.5
ZK1307.1 ZK1307.2 ZK1320.9 ZK1321.4 ZK1321.5 ZK154.4 ZK154.5 ZK154.6 ZK154.8 ZK154.t3 ZK154.t4 ZK180.10 ZK180.8 ZK20.10 ZK20.8 ZK20.9 ZK228.3 ZK228.t1 ZK265.10 ZK265.11 ZK285.2 ZK287.12 ZK287.7 ZK377.13 ZK377.7
ZK40.3 ZK40.6 ZK40.7 ZK418.5 ZK470.2 ZK484.11 ZK484.6 ZK484.9 ZK524.4 ZK546.18 ZK546.20 ZK563.8 ZK563.t1 ZK593.11 ZK593.13 ZK593.14 ZK596.2 ZK6.8 ZK617.10 ZK617.11 ZK617.14 ZK617.t1 ZK622.4 ZK622.8 ZK622.t1
ZK632.10 ZK632.11 ZK632.16 ZK632.17 ZK632.4 ZK632.9 ZK637.12 ZK637.14 ZK637.6 ZK643.2 ZK643.5 ZK643.9 ZK669.9 ZK673.1 ZK673.2 ZK675.6 ZK678.11 ZK678.t1 ZK678.t2 ZK678.t5 ZK682.9 ZK686.2 ZK688.10 ZK688.5 ZK688.7
ZK697.16 ZK742.3 ZK783.8 ZK783.t1 ZK792.10 ZK795.2 ZK795.3 ZK816.3 ZK816.8 ZK816.9 ZK822.10 ZK822.t1 ZK829.13 ZK829.7 ZK856.5 ZK858.6 ZK867.9 ZK892.3 ZK899.10 ZK899.9 ZK899.t1 ZK930.12 ZK930.15 ZK945.12 ZK945.13
ZK970.10 ZK970.t4 ZK973.15 ZK973.23 ZK973.24 ZK973.8 ZK994.7 ZK994.t2 znf-207 znf-706 znf-782 znfx-1 zoo-1 ztf-13 ztf-14 ztf-17 ztf-27 ztf-3 ztf-7 ztf-9 zwl-1 zyg-1 zyg-11 zyg-8 zyg-9
zyx-1

Factor: Q86MJ3
